# GUAGGGU

Organism: Mus musculus
Source: miEAA, miRBase Seed family mature

microRNAs (1):
- mmu-miR-7046-5p
